increased b cell number
Mus musculus (genes given as human orthologs), Harmonizome dataset MPO Gene-Phenotype Associations

greater than normal number of cells that are formed in the bone marrow, migrate to the peripheral lymphatic system, and mature into plasma cells or memory cells; these cells are involved in humoral immunity (Mammalian Phenotype Ontology, MP_0005014)

Link: http://www.informatics.jax.org/searches/Phat.cgi?id=MP:0005014
Set type: phenotype
Association: gene-phenotype associations from phenotyping studies of knockout mice
Measurement: association by various assays depending on phenotype

Genes (178):
ABCG1, AICDA, AIRE, AKAP13, APOE, AR, ARHGEF1, AVPR1A, BACH2, BANK1, BAX, BCL2, BCL2L11, BCL3, BCLAF1, BIRC3, BLNK, BMF, BST1, BTK, C1orf198, CCR2, CCR6, CD22, CD36,
CD69, CD72, CD74, CD79A, CD79B, CDH17, CDKN1A, CDKN2B, CDKN2C, CEBPE, CHRNA9, CR2, CXCR2, CXCR4, CXCR5, CYLD, DEF6, DGKZ, DLK1, DLL1, ELF4, EPS15, ESR1, ESR2, ETS1,
FAS, FASLG, FBN1, FCGR2B, FCMR, FES, FLI1, FOXN1, FSHR, GAPT, GNRH1, HAX1, HLA-DQB1, HSD17B11, ICOS, ID3, IGHM, IGKC, IKZF1, IKZF3, IL10, IL2, IL2RB, IL6ST, IRF8,
ITFG2, ITGB2, ITK, JAK1, KIT, KLHL6, LAIR1, LAT, LCN2, LILRB3, LILRB4, LNX1, LTA, LTBR, LYN, MADCAM1, MARK2, MCPH1, MED18, MIR150, MS4A1, MTSS1, MYC, MYO1G, NCOA3,
NEDD9, NFATC2, NFKB2, NFKBIA, NFKBIB, NLRP6, NR1D2, OTUD7B, PARP14, PDCD1, PEDS1, PEX3, PIK3C2A, PKN1, PLCG2, PNP, POLB, PRKCD, PRKCH, PRKDC, PTPN2, PTPN22, PTPN6, PTPRC, PTPRJ,
RAG1, RAG2, RASGRP1, RASSF5, RGS1, RGS13, RGS3, RHBDF2, S1PR2, SAMSN1, SCARF1, SEMA4D, SEPTIN8, SH2B2, SH2B3, SH2D1A, SH3BP2, SIAE, SIGLEC1, SIGLEC10, SLCO1A2, SPHK1, SPHK2, SPI1, SPTA1,
SSBP2, TANK, TCF3, TCF7, TET2, TGFBI, TIPE2, TLR7, TLR8, TNF, TNFAIP3, TNFRSF11B, TNFRSF13B, TNFSF13B, TNIP1, TOM1L2, TRAF3IP2, TYROBP, UNC93B1, URI1, VAV1, VCAM1, VPREB1, WAS, ZAP70,
ZBTB1, ZC3H12A, ZNF318
